protein kinase C inhibitor activity
Macaca mulatta, Gene Ontology annotations

Binds to and stops, prevents or reduces the activity of protein kinase C, an enzyme which phosphorylates a protein.

Identifier: GO:0008426
Synonyms: diacylglycerol-activated phospholipid-dependent PKC inhibitor activity; diacylglycerol-activated phospholipid-dependent protein kinase C inhibitor activity; PKC inhibitor activity
Parent terms: is a protein serine/threonine kinase inhibitor activity
Aspect: molecular function
Evidence codes: IEA electronic annotation

Genes annotated directly (1):
- HSPB1 (heat shock protein family B (small) member 1): enables, IEA
